Organism: Rattus norvegicus
Source: miEAA, miRBase Seed family mature

microRNAs (2):
- rno-miR-132-3p
- rno-miR-212-3p

microRNA set: AACAGUC
